PFOCR Pathway Figure Associations 2023
Organism: Homo sapiens
Source: Harmonizome

PLG, SMAD2, SMAD3, SMAD4 (PMC1885837__F6; Obstructive nephropathy: insights from genetically engineered animals (Pathway Figure Optical Character Recognition, ))
CRB3, LATS1, LATS2, MST1, SMAD2, SMAD3 (PMC3168773__F2; Functional relationship linking Crb proteins to the SWH pathway (Pathway Figure Optical Character Recognition, ))
AGRP, ARC, POMC (PMC2202913__F1; Control of Food Intake by the Hypothalamic Leptin-Melanocortin PathwayThe hypothalamus receives and integrates neural, metabolic, and hormonal signals to regulate energy homeostasis (Pathway Figure Optical Character Recognition, ))
FHL1, FHL2, NBR1 (PMC3114084__F2; Titin domain arrangement in the cardiac sarcomere and connectivity within a mechanical signaling network (Pathway Figure Optical Character Recognition, ))
BAD, MDM2, MTOR, PTEN, TEC (PMC2782452__F1; Different views of the Akt pathway/network (Pathway Figure Optical Character Recognition, ))
FAS, LPL, TG (PMC2827416__F5; Impact of high dietary protein on lipid metabolism in porcine adipose tissue at body weight 60 kg (Pathway Figure Optical Character Recognition, ))
CD40, JAK2, STAT1 (PMC2852600__F2; CD40 responsiveness in Leishmania-infected macrophages: crosslinking of anti-CD40 antibody activates p38 MAPK-induced leishmanicidal function via iNOS2 induction (Pathway Figure Optical Character Recognition, ))
IRS1, IRS2, MTOR, TSC1, TSC2 (PMC2921082__F1; Adenosine monophosphate-activated protein kinase pathway in hepatic fuel metabolism (Pathway Figure Optical Character Recognition, ))
CDC42, CRKL, CSK, RAC1, SRC (PMC2517590__F2; Schematic overview of the integrin signaling (Pathway Figure Optical Character Recognition, ))
FOS, ICAM1, JUN, VCAM1 (PMC1860011__F2; PPARG as a new therapeutic target in inflammatory bowel diseases (Pathway Figure Optical Character Recognition, ))
EGF, EGFR, EPS15 (PMC1832185__F2; Dose-dependent entry routes for the EGFR (Pathway Figure Optical Character Recognition, ))
IL1B, RELA, RELB (PMC3181077__F1; NFKB activation pathways and the impact of S-glutathionylation (Pathway Figure Optical Character Recognition, ))
CDK1, CDK2, WEE1 (PMC2725215__F3; Behind the wheel and under the hood: functions of cyclin-dependent kinases in response to DNA damage (Pathway Figure Optical Character Recognition, ))
MDM2, RPL11, WDR3 (PMC2881756__F7; Model illustrating the role of WDR3 in mediating cross-talk between ribosome biogenesis and p53-mediated cell cycle regulation (Pathway Figure Optical Character Recognition, ))
FAT1, FAT2, FAT3 (PMC3209136__F2; Biosynthetic pathway for UA and flocculosin (Pathway Figure Optical Character Recognition, ))
IRF3, IRF7, TLR3, TRAF3, TRAF6 (PMC3185611__F1; PRRs involved in detecting flaviviruses (Pathway Figure Optical Character Recognition, ))
ARF6, PIP5K1A, PLD1, PLD2, RAC1, SOS1 (PMC139100__F8; Gelsolin-induced epithelial cell invasion is dependent on Ras-Rac signaling (Pathway Figure Optical Character Recognition, ))
CD14, EBP, KSR1, VDR (PMC2814417__F7; The postulated signaling of MAP kinase pathway in proliferating or differentiating HL60 cells (Pathway Figure Optical Character Recognition, ))
EEF2, ELK1, F2, INSR, MEF2C (PMC2972642__F2; REVIEW: Oxytocin: Crossing the Bridge between Basic Science and Pharmacotherapy. (Pathway Figure Optical Character Recognition, ))
BAD, BAX, BID (PMC2553363__F1; Extrinsic and intrinsic pathways of hepatocyte apoptosis (Pathway Figure Optical Character Recognition, ))
MTOR, RHEB, TSC2 (PMC2683291__F4; Mammalian target of rapamycin (mTOR) signalling cascade (Pathway Figure Optical Character Recognition, ))
ING2, MUS81, OGG1, RAD1 (PMC126023__F7; Endogenous DNA abasic sites cause cell death in the absence of Apn1, Apn2 and Rad1/Rad10 in Saccharomyces cerevisiae (Pathway Figure Optical Character Recognition, ))
GIP, GIPR, MTOR (PMC2902700__F6; GLUCOSE-DEPENDENT INSULINOTROPIC POLYPEPTIDE STIMULATES THE PROLIFERATION OF COLORECTAL CANCER CELLS (Pathway Figure Optical Character Recognition, ))
CCL5, CCR5, EIF4E, MMP9, MTOR (PMC2384123__F8; Possible model for CCL5-mediated mRNA translation in CD4+ T cells (Pathway Figure Optical Character Recognition, ))
BAD, CASP9, CDK2, MDM2, MTOR, TSC2 (PMC2954189__F1; Simplified scheme of the double-edged role of Akt in tumor development (Pathway Figure Optical Character Recognition, ))
BAX, CASP3, CASP7, MAP4, TF (PMC3145765__F9; Cardiomyocyte Specific Ablation of p53 Is Not Sufficient to Block Doxorubicin Induced Cardiac Fibrosis and Associated Cytoskeletal Changes (Pathway Figure Optical Character Recognition, ))
ADO, TYW1, TYW3 (PMC2747168__F1; Acp-group transfer catalyzed by PhTYW2 (Pathway Figure Optical Character Recognition, ))
C2, C3, C5, C6, C7 (PMC2529154__F4; Four components to yield MDP chromophore (Pathway Figure Optical Character Recognition, ))
IGF1, JAK2, SOCS6 (PMC3219632__F11; Suppressor of Cytokine Signalling-6 Promotes Neurite Outgrowth via JAK2/STAT5-Mediated Signalling Pathway, Involving Negative Feedback Inhibition (Pathway Figure Optical Character Recognition, ))
ATG10, ATG12, ATG13, ATG14 (PMC3172097__F1; Autophagy pathway in plants (Pathway Figure Optical Character Recognition, ))
